Set: hsa-miR-762
Species: Homo sapiens
Database: Harmonizome dataset TargetScan Predicted Nonconserved microRNA Targets
Description: microRNA 762. microRNAs (miRNAs) are short (20-24 nt) non-coding RNAs that are involved in post-transcriptional regulation of gene expression in multicellular organisms by affecting both the stability and translation of mRNAs. miRNAs are transcribed by RNA polymerase II as part of capped and polyadenylated primary transcripts (pri-miRNAs) that can be either protein-coding or non-coding. The primary transcript is cleaved by the Drosha ribonuclease III enzyme to produce an approximately 70-nt stem-loop precursor miRNA (pre-miRNA), which is further cleaved by the cytoplasmic Dicer ribonuclease to generate the mature miRNA and antisense miRNA star (miRNA*) products. The mature miRNA is incorporated into a RNA-induced silencing complex (RISC), which recognizes target mRNAs through imperfect base pairing with the miRNA and most commonly results in translational inhibition or destabilization of the target mRNA. The RefSeq represents the predicted microRNA stem-loop. [provided by RefSeq, Sep 2009] (NCBI Entrez Gene Database, 100313837)
Link: http://www.targetscan.org/cgi-bin/targetscan/vert_70/targetscan.cgi?mirg=hsa-miR-762
Set type: microRNA
Association: target gene-microRNA associations predicted using nonconserved miRNA seed sequences
Measurement: association by computational motif search

Genes (796):
UBA1, ZNF20, RAB5A, CLDND1, PCDHGA8, PCDHGA2, PCDHGA3, PCDHGA1, PCDHGA6, PCDHGA7, PCDHGA4, PCDHGA5, PCDHGA12, BHMT2, SLC45A2, PJA2, DOCK5, TTL, BRK1, TNC, FAM86B1, ENOSF1, PCDHGA10, ROMO1, TTLL6,
SHB, TIMM8A, PCDHGA11, ERCC2, PRXL2B, MXD3, LAMTOR4, OR10W1, CRABP2, PCDHGB2, PCDHGB1, PCDHGB7, PCDHGB6, PCDHGB5, PCDHGB4, MTCL2, ACCSL, TTC7B, NFX1, NPC1L1, ARL2BP, PCDHGC3, PCDHGC4, ZNF548, PCDHGC5,
MLKL, MPZL2, EEF2KMT, ADRA1A, FAM86C1P, DCAF12L1, NRAP, MRTO4, GPR156, HES6, TPD52L1, CNTNAP5, ERG, TAOK2, PCDHGA9, PCDHGB3, KLF15, ZNF594, GIN1, SPINK4, PRKAR2A, IRF2, RPL28, RNF20, LIMS4,
PRAF2, ACTMAP, CIMAP1D, IRF5, MAF1, CDKAL1, SDC3, MARVELD3, SND1, ACRBP, ERMAP, USP42, NAP1L3, LRRC46, FCF1, SPSB1, ZNF672, RPIA, LMF2, AAGAB, ROR1, VDR, AHNAK, LIMS3, ACACA,
ZNF18, MEN1, GRK5, ACSS2, UBAP1, SLC8A2, SLC38A12, PAGR1, TM2D3, JMJD8, PPIL2, LSM2, BMP8B, KRT78, DAP, LOC100132146, NOL9, MIR9-1HG, ZNF551, ADGRG3, VAMP1, PAX7, MUC5B, APLN, HOXA7,
ILDR1, ABCF1, EDF1, AMACR, FFAR2, KMT2B, ARAP3, TGFBR3, IQGAP1, CSF1, CHRNB2, HDAC6, TEX44, OSBP2, TNFSF14, HRH1, TCEA3, PKM, LCP1, COL5A3, KRT5, TMCC3, STAC2, RPP38-DT, CHMP7,
DCDC1, CTNS, BABAM1, TRIL, APRT, SLC18A3, LILRB4, PARN, ZNF132, RCVRN, NOL3, EEFSEC, PKLR, AEBP1, ZNF155, FBH1, TREM2, MICB, SLC29A4, SLC29A2, PARP3, PPP3R2, GLYR1, ADORA1, BRAT1,
ARHGEF39, DCANP1, RAVER1, WHRN, HSPB6, EDAR, WDR18, CLEC4G, FAM221B, SNX19, LOXL2, C10orf71, ANPEP, ZSCAN18, GTF3C5, BOD1L1, C11orf86, GNB5, ANKRD24, PSMC3IP, TMC7, VPS4A, DNAI1, DIDO1, SLC32A1,
DHX34, MYT1, TRIM62, NME3, AKT1S1, NCOR1, PBXIP1, PARVG, CPTP, CABLES1, MID1, CATSPERG, ARHGAP6, FUT1, STPG1, LTA, SAMD11, COXFA4L2, B3GALT4, CD80, RING1, PIF1, G6PD, SLC46A1, TRIM28,
SELENOS, POFUT1, NUBP2, MARVELD1, TARBP2, EXOSC2, TLX1, ABR, SLC4A1, RBM20, ZBTB7C, CAPN5, LENEP, VWA2, SCUBE1, SLC2A8, TMPRSS3, ARVCF, TGFA, TIPE2, TRAIP, HLA-G, L3MBTL2, PRR9, GIPC3,
NID1, DRC7, PKIG, COL6A2, P2RX5, PFDN1, CCDC85C, XXYLT1, APBB2, HDGF, LTK, PLEKHB1, TRPV3, CD180, TRAPPC9, C22orf23, CBX2, AGPAT2, HDAC11, TJAP1, TCF7L1, CLIP3, SYN2, VMA12, ZC3HAV1,
GAMT, ST6GALNAC2, PRSS8, ALOXE3, ALX3, SNED1, UPF2, UTP11, HNRNPUL1, GDAP1L1, TMEM92, CDK19, PNPLA5, FGF1, PPP1R13B, L1CAM, ENGASE, PSME3IP1, RBPMS, CAMKK2, GDF6, ARHGAP20, PTGER1, WDR86, SELL,
MAP6D1, GPAT2, NAA60, CCDC13, ETV3, SYNGR1, SPR, FAM110B, LMF1, ITSN1, PGK1, PPIF, HMGCS2, KIF1A, PRCC, GLB1L2, AIPL1, PRODH, PNKD, GREB1, GPA33, RPS6KA1, G6PC1, ZNF345, COMT,
ATF3, TRAF1, GRM2, PLXNB3, ALDH3B1, PROM2, KLK7, SEPSECS, UBASH3A, NUDT16L1, ACE, DHRS11, GSK3A, PACS1, USP39, PUDP, CDC25B, TM2D2, RTL8A, KLHL21, ARID3B, CSF3R, PPP2R5B, STRA6, PYCR1,
TNFSF8, TMEM43, PRSS38, PTPRCAP, SMYD4, SLC28A1, TMEM86B, CRYBG1, PRKACA, SLC9B2, KAZN, FBXO45, FOXRED2, CDH5, GGACT, AKAP13, ZNF136, ANKS1B, BEGAIN, APPL2, WBP4, GTF3C3, NMNAT2, KCNE4, MYH11,
VAX1, SMIM5, TOMM34, ZNF74, TOR1A, SEC14L5, AGRN, LRRC4B, ADCYAP1R1, ATP8B1, YDJC, PAX8, PLCD3, JADE2, CRCT1, IL1R1, POLR1A, CLDN18, SLC2A6, PTPN7, SLC34A1, ZNF821, NRL, YWHAH-AS1, DBF4B,
GFAP, ALX4, IL17RE, PCYT2, JADE1, PCLAF, ANKRD34A, SACK1G, ZNF418, ARHGAP42, FAIM2, KRTAP10-2, KRTAP10-9, TPSD1, MOBP, SGO1, SLC17A9, FAM194C, SYNDIG1L, ZFR2, BTRC, ADAMTS2, C19orf25, PCDHB11, MED24,
MIDN, RBM10, STAT3, ZNF578, PUF60, PTP4A3, EPB41L2, HOXC9, MLST8, POLR2A, PER1, ACVRL1, PTPN9, RMND5B, UQCR11, WDR7, MAU2, OVOL1, TMEM52, CABIN1, CAND2, SLC24A4, RCN3, RAB35, IFITM10,
DNAJC11, MYOZ3, AMMECR1L, CDR2L, ARL6IP4, MS4A10, ATP2A3, PDE4B, HAND1, KRT71, AAMP, CYP26B1, BCAN, DES, DUSP9, SHANK3, ZNF319, NECAB3, ITGB4, SEMA7A, SLC12A4, DRC4, PSAPL1, CASKIN2, PTTG1IP,
PRAM1, ALPK3, LY6E, TRPC7, SLC6A9, CELF4, NAT16, TRMT61A, TRPM3, SCN4A, MOSPD3, UPK2, RBBP8NL, CMTM4, PPIE, WDTC1, TRIP13, MYO1C, MDGA1, ABHD14B, SBF2, SUSD4, TMEM255A, MPRIP, TRPV6,
PCGF3, CTCF, WHAMM, WFIKKN2, NCAPH2, COL1A1, NBL1, RTEL1, CNP, CAPN15, MICOS10-NBL1, CYB5R3, GRB2, LYNX1, TENT5A, REXO1, ARHGEF40, MECP2, POU2F3, PDK2, PMM2, TMEM74B, C11orf21, ALDH3A1, TNFRSF14,
TLE5, SERF2, CLDN3, DAG1, WNT7B, TIMM22, HIRA, SLC7A1, KCNJ13, EGFR, PALM2AKAP2, STKLD1, SPOCK2, MGRN1, ZC3H7B, CARINH, E2F4, CRTC1, FAM170B, ACVR1B, OLFML2A, PXN, COX10, MAB21L3, HAS3,
CD164L2, PRX, SAMD10, TRAF6, TMEM234, VSTM4, REX1BD, COL2A1, ARHGAP1, PGAP3, PPP4R1, TLN1, AXIN1, CCL1, MMP25, SLC38A3, ZNF253, GLIS2, IGDCC4, LRCH1, GATAD2B, PYGM, GINS2, C1QL1, NCCRP1,
TFE3, DPP9, GFI1, CD7, P2RY2, MYL12A, RAD23A, PAFAH2, ELFN1, HLA-DRA, YKT6, SPPL2B, BARHL1, SEC61A1, FBXO48, HMOX2, BRF1, FUS, HS1BP3, APBA1, NDRG4, CALML6, ZNF180, MAP2K7, TXN2,
SYPL2, NKIRAS2, WDR91, SCN2B, MADD, SGSH, SCD5, CAPN6, ZMIZ1, LCA5, CERS1, SON, PIK3R6, REEP2, PLD6, SLC1A3, ELFN2, ZFP14, BBC3, GPSM3, EIF2S3, AK2, TMEM178B, AMPD2, TYK2,
MRM1, FGF19, BRSK2, PANX2, FAM78A, HTRA3, TMEM97, EFNB3, RBL1, SLA2, TNFAIP1, CILK1, SCN5A, NR2C2, GPKOW, SDC1, MFAP4, MFAP1, DIPK1B, TMEM129, ENG, NDUFA6, PDGFRB, CBX7, TESPA1,
HDAC5, SLC39A11, CDCP1, PTK6, GPRIN1, MIEF2, ZNF623, KCNIP1, ZNF626, SMYD5, ASB14, CACNA1B, ABCF2, LRAT, PKDCC, TMPRSS13, AGTR2, CD6, GOLGA3, ABLIM2, PLA2G2F, LMX1B, DNMT3A, HMGXB4, E2F1,
GIMAP6, KCMF1, DDX10, PLEKHH1, UBALD1, IGLL5, IGLL1, CHRNE, DNAJB5, EGLN1, RTL4, GPR37L1, HLA-E, PIANP, ISX, GATA5, POU2F2, IPPK, ATP6V0D2, NAP1L4, VSIR, TSPYL1, GPR39, PLAC9, BCL2L13,
DPY19L2, SLC25A37, RAB6B, SRD5A1, FCER1G, SLCO2B1, HLA-DOB, ZNRF3, SHROOM4, RELA, DCAF7, KXD1, PROSER3, ALDH3B2, CRHR1, ALS2CL, SDHAF2, CBLN3, KHNYN, STK38, MEX3A, SFXN1, IL17C, SDK1, FAM216B,
TBC1D5, KCNIP3, FTO, SFXN5, SUPT3H, GAST, SSTR5, REN, TMEM63A, SCG5, SPATA46, G6PC3, RUSF1, AAK1, IFFO2, HOXB1, NTRK2, PAPLN, TRAF7, GIT2, MOG, SEMA4C, LY6G5C, HEY1, CAPN13,
ARF1, ATP13A1, ISM2, KDELR2, CLDN19, TUBGCP4, PLEC, CYP11B1, BCL6, LRTOMT, CES3, TMEM151B, OPTC, CLEC16A, MRPL57, P2RX6, BCAM, CABP7, RAI1, KRTAP5-9, TCF23, ATP5IF1, BSDC1, PPM1H, SLC5A5,
NRSN2, CDCP2, ARFIP2, CRYBG2, LPL, RNF38, SPTBN5, TAL1, CSRNP2, RGL2, KDM8, NKG7, SLC6A17, PPP1R17, SPNS2, NAPB, HGH1, CPLX3, WASHC4, PRKACG, PSMD9
